increased incidence of corneal inflammation
Mus musculus, Mouse Genome Informatics, Mammalian Phenotype annotations of single-gene genotypes

greater than average occurrence and/or persistence of the local accumulation of fluid, plasma proteins, and leukocytes in the cornea

Identifier: MP:0001313
Synonyms: increased incidence of tunica cornea inflammation
Parent terms: is a eye inflammation

Genes whose perturbation gives this phenotype (20):
- Inhbb (inhibin beta-B): Inhbb<tm1Jae>/Inhbb<tm1Jae> PMID:8125256
- Prmt3 (protein arginine N-methyltransferase 3): Prmt3<tm1a(EUCOMM)Wtsi>/Prmt3<tm1a(EUCOMM)Wtsi> PMID:24652767
- Nrtn (neurturin): Nrtn<tm1Jmi>/Nrtn<tm1Jmi> PMID:14507865
- Aire (autoimmune regulator): Aire<tm1.1Doi>/Aire<tm1.1Doi> PMID:16172259
- Bld (blind): Bld/Bld<+> PMID:5656921
- Cstb (cystatin B): Cstb<tm1Rm>/Cstb<tm1Rm> PMID:9806543
- Defb3 (defensin beta 3): Defb3<tm1Xen>/Defb3<tm1Xen> PMID:23670560
- Camp (cathelicidin antimicrobial peptide): Camp<tm1Rlg>/Camp<tm1Rlg> PMID:23670560
- Adam17 (a disintegrin and metallopeptidase domain 17): Adam17<tm1Imx>/Adam17<tm1Imx> PMID:9812885; Adam17<woe>/Adam17<woe> PMID:20194968
- Bmal1 (basic helix-loop-helix ARNT like 1): Bmal1<tm1Bra>/Bmal1<tm1Bra> PMID:16847346
- Eda (ectodysplasin-A): Eda<Ta-6J>/Y PMID:15972955
- Ace2 (angiotensin converting enzyme 2): Ace2<tm1Cof>/Ace2<tm1Cof> PMID:32725927
- Tcra-J (T cell receptor alpha, joining region): Tcra-J<tm1Tgi>/Tcra-J<tm1Tgi> PMID:18172081
- Foxn1 (forkhead box N1): Foxn1<nu>/Foxn1<+> PMID:1287512
- Tgfa (transforming growth factor alpha): Tgfa<tm1Ard>/Tgfa<tm1Ard> PMID:8477444
- Spns2 (SPNS lysolipid transporter 2, sphingosine-1-phosphate): Spns2<tm1a(KOMP)Wtsi>/Spns2<tm1a(KOMP)Wtsi> PMID:24652767
- Limk2 (LIM domain kinase 2): Limk2<whe>/Limk2<whe>; Limk2<Gt(OST80053)Lex>/Limk2<Gt(OST80053)Lex> PMID:23071748
- Socs1 (suppressor of cytokine signaling 1): Socs1<tm2Wehi>/Socs1<tm2Wehi> PMID:11606785
- Myh9 (myosin, heavy polypeptide 9, non-muscle): Myh9<tm1.1Mjk>/Myh9<+> PMID:21908426
- Lgr4 (leucine-rich repeat-containing G protein-coupled receptor 4): Lgr4<Gt(LST020)Byg>/Lgr4<Gt(LST020)Byg> PMID:18424556
